# keratin filament

Organism: Sus scrofa
Source: Gene Ontology annotations
Aspect: cellular component
Evidence codes: IBA biological aspect of ancestor; IEA electronic annotation; ISS sequence or structural similarity

A filament composed of acidic and basic keratins (types I and II), typically expressed in epithelial cells. The keratins are the most diverse classes of IF proteins, with a large number of keratin isoforms being expressed. Each type of epithelium always expresses a characteristic combination of type I and type II keratins.

Genes annotated directly (5):
- CSNK1A1 (casein kinase 1 alpha 1): colocalizes with, ISS
- EPPK1 (epiplakin 1): colocalizes with, IBA | located in, IEA
- FBF1 (Fas binding factor 1): colocalizes with, IEA
- KRT15 (keratin 15): is active in, IBA; IEA
- SACK1H (scaffolding CK1 anchoring protein H): colocalizes with, IBA; IEA

Genes annotated directly: located in, IEA (34):
- A0A286ZU26
- A0A286ZZR0
- A0A287A7I5
- A0A287ALM4
- A0A287AWN2
- A0A287B9E4
- A0A287BBT4
- A0A287BCH5
- A0A5G2RJ22
- A0A8W4FEI7
- A0A8W4FGQ6
- A0A8W4FPM7
- F1RZX5
- F1S0J5
- GPER1 (G protein-coupled estrogen receptor 1)
- I3LQH1
- I3LR68
- KRTAP11-1 (keratin associated protein 11-1)
- KRTAP24-1 (keratin associated protein 24-1)
- KRTAP27-1 (keratin associated protein 27-1)
- KRTAP29-1 (keratin associated like protein 29-1)
- KRTAP3-1 (keratin associated protein 3-1)
- LOC100517674 (uncharacterized LOC100517674)
- LOC100518807 (uncharacterized LOC100518807)
- LOC100523275 (keratin, high-sulfur matrix protein, B2A)
- LOC100623393 (uncharacterized LOC100623393)
- LOC100623490 (uncharacterized LOC100623490)
- LOC100625858 (keratin-associated protein 13-2-like)
- LOC102160031 (uncharacterized LOC102160031)
- LOC102164863 (keratin, high-sulfur matrix protein, B2D)
- LOC106504189 (keratin-associated protein 2-2)
- LOC110256008 (keratin-associated protein 3-3)
- LOC110256009 (keratin-associated protein 3-2)
- LOC110256282

Genes annotated directly: is active in, IBA | located in, IEA (34):
- LOC106507258 (keratin, type II cuticular Hb6)
- KRT79 (keratin 79)
- KRT5 (keratin 5)
- KRT71 (keratin 71)
- LOC100155249 (keratin, type II cytoskeletal 2 oral-like)
- KRT80 (keratin 80)
- LOC100626722 (keratin, type II cytoskeletal 7)
- KRT4 (keratin 4)
- KRT25 (keratin 25)
- KRT72 (keratin 72)
- KRT78 (keratin 78)
- LOC100737483 (keratin, type II cytoskeletal 6A)
- LOC100525573 (keratin, type II cuticular Hb5-like)
- KRT3 (keratin 3)
- KRT2 (keratin 2)
- LOC100524022 (keratin, type II cuticular Hb5)
- KRT18 (keratin 18)
- KRT74 (keratin 74)
- LOC100621844 (keratin, type II microfibrillar, component 7C)
- KRT77 (keratin 77)
- LOC102164968 (keratin, type II cytoskeletal 6C)
- KRT73 (keratin 73)
- LOC100621639 (keratin, type II cuticular Hb6-like)
- KRT75 (keratin 75)
- LOC100523123 (keratin, type II cuticular Hb1)
- LOC110260665 (keratin, type II cytoskeletal 6A-like)
- KRT82 (keratin 82)
- LOC100523670 (keratin, type II microfibrillar, component 7C)
- A0A287BH52
- KRT1 (keratin 1)
- KRT84 (keratin 84)
- LOC100621351 (keratin, type II cytoskeletal 5-like)
- KRT8 (keratin 8)
- KRT10 (keratin 10)

Genes annotated directly: is active in, IBA (20):
KRT12, KRT17, KRT19, KRT23, KRT24, KRT26, KRT27, KRT28, KRT32, KRT34, KRT35, KRT39, KRT40, LOC100515166, LOC100516036, LOC100623387, LOC100737030, LOC110255272, LOC110255312, TCHP

Identifier: GO:0045095
Parent terms: is a intermediate filament
